Organism: Schizosaccharomyces pombe
Source: Gene Ontology annotations
Aspect: molecular function
Evidence codes: IEA electronic annotation; ISS sequence or structural similarity

Genes annotated directly (1):
- cbl1: enables, IEA; ISS

GO term: cysteine-S-conjugate beta-lyase activity
Catalysis of the reaction: S-substituted L-cysteine + H2O = a thiol + NH4+ + pyruvate.
Identifier: GO:0047804
Synonyms: cysteine-S-conjugate b-lyase activity
Parent terms: is a carbon-sulfur lyase activity
